# negative regulation of G2/M transition of mitotic cell cycle

Organism: Homo sapiens
Source: Gene Ontology annotations
Aspect: biological process
Evidence codes: IBA biological aspect of ancestor; IDA direct assay; IEA electronic annotation; ISS sequence or structural similarity

Any signaling pathway that decreases or inhibits the activity of a cell cycle cyclin-dependent protein kinase to modulate the switch from G2 phase to M phase of the mitotic cell cycle.

Genes annotated directly (11):
- PINX1 (PIN2 (TERF1) interacting telomerase inhibitor 1): involved in, IDA PMID:11701125
- PKMYT1 (protein kinase, membrane associated tyrosine/threonine 1): involved in, IDA PMID:9268380; IBA
- WEE1 (WEE1 G2 checkpoint kinase): involved in, IDA PMID:7743995; IDA PMID:8348613; IDA PMID:8428596; IBA
- MIR195 (microRNA 195): involved in, ISS (occurs in cardiac muscle cell)
- MIIP (migration and invasion inhibitory protein): involved in, IEA
- FHL1 (four and a half LIM domains 1): involved in, IDA PMID:21702045
- RAD21 (RAD21 cohesin complex component): involved in, IEA
- RFPL1 (ret finger protein like 1): involved in, IDA PMID:20725088
- HEXIM2 (HEXIM P-TEFb complex subunit 2): involved in, IDA PMID:15713662
- MIR19B1 (microRNA 19b-1): involved in, IDA (occurs in endothelial cell of umbilical vein) PMID:22197821
- GTPBP4 (GTP binding protein 4): involved in, IDA PMID:17210637

Genes annotated directly: involved in, IBA (4):
AVEN, GPR132, PDIK1L, STK35

Further genes annotated to more specific terms (55):
ABRAXAS1, ATM, ATR, AURKB, BABAM1, BABAM2, BARD1, BLM, BRCA1, BRCC3, BRSK1, CDC14B, CDC7, CDK1, CDK5RAP3, CDKN1A, CHEK1, CHFR, CHMP4C, CLSPN, DBF4, DONSON, DTL, ETAA1, FOXN3,
FZR1, HUS1, HUS1B, IER3, INIP, INTS3, MBTPS1, MRE11, MRNIP, NABP1, NABP2, NAE1, NBN, NOP53, PABIR1, PLK1, RAD17, RAD50, RBBP8, RINT1, TAOK1, TAOK2, TAOK3, TICRR, TOPBP1,
TRIM39, UIMC1, VPS4A, ZFYVE19, ZNF830

Identifier: GO:0010972
Synonyms: negative regulation of mitotic entry
Parent terms: is a regulation of G2/M transition of mitotic cell cycle; is a negative regulation of mitotic cell cycle phase transition; is a negative regulation of cell cycle G2/M phase transition
Regulates: negatively regulates G2/M transition of mitotic cell cycle
Child terms with annotated genes: mitotic G2/M transition checkpoint (51); mitotic cytokinesis checkpoint signaling (4)
